Set: sarcoplasmic reticulum
Species: Homo sapiens
Database: Harmonizome dataset GO Cellular Component Annotations 2015
Description: A fine reticular network of membrane-limited elements that pervades the sarcoplasm of a muscle cell; continuous over large portions of the cell and with the nuclear envelope; that part of the endoplasmic reticulum specialized for calcium release, uptake and storage. (Gene Ontology, GO_0016529)
Link: http://amigo.geneontology.org/amigo/term/GO:0016529
Set type: cellular component

Genes (30):
- AGL (amylo-alpha-1,6-glucosidase and 4-alpha-glucanotransferase)
- AKAP6 (A-kinase anchoring protein 6)
- ANK1 (ankyrin 1)
- ANK3 (ankyrin 3)
- ATP2A1 (ATPase sarcoplasmic/endoplasmic reticulum Ca2+ transporting 1)
- ATP2A2 (ATPase sarcoplasmic/endoplasmic reticulum Ca2+ transporting 2)
- ATP2A3 (ATPase sarcoplasmic/endoplasmic reticulum Ca2+ transporting 3)
- CA4 (carbonic anhydrase 4)
- CACNA1S (calcium voltage-gated channel subunit alpha1 S)
- CACNA2D1 (calcium voltage-gated channel auxiliary subunit alpha2delta 1)
- CACNB1 (calcium voltage-gated channel auxiliary subunit beta 1)
- CASQ1 (calsequestrin 1)
- CASQ2 (calsequestrin 2)
- CCDC78 (coiled-coil domain containing 78)
- GSTM2 (glutathione S-transferase mu 2)
- HAX1 (HCLS1 associated protein X-1)
- IRAG1 (inositol 1,4,5-triphosphate receptor associated 1)
- ITPR1 (inositol 1,4,5-trisphosphate receptor type 1)
- NOS1 (nitric oxide synthase 1)
- POMT1 (protein O-mannosyltransferase 1)
- RYR1 (ryanodine receptor 1)
- RYR2 (ryanodine receptor 2)
- S100A1 (S100 calcium binding protein A1)
- SAR1A (secretion associated Ras related GTPase 1A)
- SLN (sarcolipin)
- SRI (sorcin)
- SYNE2 (spectrin repeat containing nuclear envelope protein 2)
- THBS1 (thrombospondin 1)
- THBS4 (thrombospondin 4)
- TRDN (triadin)
